Organism: Canis lupus familiaris
Source: Gene Ontology annotations
Aspect: molecular function
Evidence codes: IBA biological aspect of ancestor; IEA electronic annotation

Genes annotated directly (1):
- GRM1 (glutamate metabotropic receptor 1): enables, IEA

Genes annotated directly: enables, IBA (4):
KCTD12, KCTD16, KCTD21, KCTD8

Further genes annotated to more specific terms (8):
- CHRM4 (cholinergic receptor muscarinic 4)
- HRH4 (histamine receptor H4)
- CHRM1 (cholinergic receptor muscarinic 1)
- CHRM5 (cholinergic receptor muscarinic 5)
- GPR158
- CHRM2 (cholinergic receptor muscarinic 2)
- CHRM3 (cholinergic receptor muscarinic 3)
- HRH3 (histamine receptor H3)

GO term: G protein-coupled neurotransmitter receptor activity
Combining with a neurotransmitter and transmitting the signal across the membrane by activating an associated G-protein; promotes the exchange of GDP for GTP on the alpha subunit of a heterotrimeric G-protein complex.
Identifier: GO:0099528
Synonyms: G-protein coupled neurotransmitter receptor activity
Parent terms: is a G protein-coupled receptor activity; is a neurotransmitter receptor activity
Child terms with annotated genes: G protein-coupled acetylcholine receptor activity (7); G protein-coupled glycine receptor activity (1)
